microRNA set: GPATCH3
Species: Homo sapiens
Database: miEAA, NPInter mature

microRNAs (1):
- hsa-miR-339-5p
